regulation of membrane depolarization
Xenopus tropicalis, Gene Ontology annotations

Any process that modulates the rate, frequency or extent of membrane depolarization. Membrane depolarization is the process in which membrane potential changes in the depolarizing direction from the resting potential, usually from negative to positive.

Identifier: GO:0003254
Parent terms: is a regulation of membrane potential; is a regulation of cellular process
Regulates: regulates membrane depolarization
Child terms with annotated genes: regulation of mitochondrial depolarization (1); regulation of membrane depolarization during action potential (2); positive regulation of membrane depolarization (1)
Aspect: biological process
Evidence codes: IBA biological aspect of ancestor

Genes annotated directly (3):
- hcn1 (hyperpolarization activated cyclic nucleotide gated potassium channel 1): involved in, IBA
- hcn2 (hyperpolarization activated cyclic nucleotide gated potassium channel 2): involved in, IBA
- hcn4 (hyperpolarization activated cyclic nucleotide gated potassium channel 4): involved in, IBA

Further genes annotated to more specific terms (3):
- rangrf (RAN guanine nucleotide release factor)
- slmap (sarcolemma associated protein)
- mllt11 (MLLT11, transcription factor 7 cofactor)
